sulfate assimilation
Sus scrofa, Gene Ontology annotations

The pathways by which inorganic sulfate is processed and incorporated into sulfated compounds.

Identifier: GO:0000103
Synonyms: sulphate assimilation
Parent terms: is a sulfur compound metabolic process
Aspect: biological process
Evidence codes: IBA biological aspect of ancestor; IEA electronic annotation

Genes annotated directly (2):
- PAPSS1 (3'-phosphoadenosine 5'-phosphosulfate synthase 1): involved in, IEA
- PAPSS2 (3'-phosphoadenosine 5'-phosphosulfate synthase 2): involved in, IEA; IBA
